homocysteine metabolic process
Xenopus tropicalis, Gene Ontology annotations

The chemical reactions and pathways involving homocysteine, the amino acid alpha-amino-gamma-mercaptobutanoic acid. Homocysteine is an important intermediate in the metabolic reactions of its S-methyl derivative, methionine.

Identifier: GO:0050667
Synonyms: Hcy metabolic process; Hcy metabolism; homocysteine metabolism
Parent terms: is a sulfur amino acid metabolic process; is a non-proteinogenic amino acid metabolic process
Child terms with annotated genes: transsulfuration (1); L-methionine cycle (7); L-homocysteine catabolic process (1)
Aspect: biological process
Evidence codes: IBA biological aspect of ancestor; IEA electronic annotation

Genes annotated directly (2):
- mtr (5-methyltetrahydrofolate-homocysteine methyltransferase): involved in, IBA
- cbs (cystathionine-beta-synthase): acts upstream of or within, IEA

Further genes annotated to more specific terms (9):
mri1, ahcyl2, apip, enoph1, adi1, blmh, mtap, cth, ahcy
